WP368 Mitochondrial LC Fatty Acid Beta Oxidation
Homo sapiens, miEAA, miRWalk Pathways mature

microRNAs (34):
- hsa-let-7b-5p
- hsa-miR-1-3p
- hsa-miR-100-5p
- hsa-miR-1226-3p
- hsa-miR-124-3p
- hsa-miR-1260b
- hsa-miR-128-3p
- hsa-miR-151a-3p
- hsa-miR-155-5p
- hsa-miR-16-5p
- hsa-miR-191-5p
- hsa-miR-192-5p
- hsa-miR-197-3p
- hsa-miR-20a-5p
- hsa-miR-215-5p
- hsa-miR-221-3p
- hsa-miR-26b-5p
- hsa-miR-30a-5p
- hsa-miR-31-3p
- hsa-miR-335-5p
- hsa-miR-340-5p
- hsa-miR-34a-5p
- hsa-miR-370-3p
- hsa-miR-375-3p
- hsa-miR-378a-3p
- hsa-miR-421
- hsa-miR-484
- hsa-miR-615-3p
- hsa-miR-769-5p
- hsa-miR-877-3p
- hsa-miR-877-5p
- hsa-miR-92a-3p
- hsa-miR-93-3p
- hsa-miR-98-5p
